Gene set: PMC3979035-bcr3575-S2.xls-2 UP BT SK-Unnamed 16
Species: Homo sapiens
Database: Enrichr library Rummagene signatures
Study: PMC3979035
Set type: gene sets mined from supplementary tables of open-access papers
Resource: https://rummagene.com/

Labelled up (520):
AFAP1L2, MOXD1, IFI44L, PLAC8, MYPN, MYL11, PRSS23, NPL, WWTR1, CAPN6, PKD1L2, VEPH1, ST3GAL6, ANKRD2, SLC6A4, SOWAHA, SORCS2, WDR64, DLC1, PCDH7, ABHD3, PGBD5, HMOX1, RFPL4AL1, PARM1,
HLA-DRB1, KLK8, HEATR5A, EID3, FERMT2, WNT6, CDH16, MOB3B, MGAT3, DEPP1, NGF, SNX29P2, VXN, ANXA2P2, STARD9, MICA, ID4, COLEC12, GBP3, MED13L, LIN7A, THBS1, MCTP2, LY6G6C, AKR1C1,
ECM1, ARL3, ABAT, SLC22A4, CDC14C, EPB41L2, COL17A1, PPL, TTC7B, IFIT1B, INSR, PODXL, FRZB, ANXA1, CAPG, APOBEC3F, SP140L, IFIT1, APCDD1, SMCO3, CD47, CRIM1, ARMCX1, AMZ1, PDE6A,
TNXB, CFAP44, PIM1, PRICKLE1, PTPRU, CDC42EP3, A2M, CCL28, KIAA0319, COL15A1, C1S, HLA-DRA, BIRC3, IGF2BP3, PSMB8, SOX3, RASSF8, DOCK8, AKR1C2, NPAS2, C1QTNF1, PMEL, ASCL1, CNTN2, SCG2,
LSS, KRTDAP, SLC2A3, HBG2, DCX, CFAP70, MATN2, IRS2, IGFBP3, SLAMF8, CD83, TSPYL5, APOBEC3B, TOR1AIP2, NR6A1, TMOD1, NEDD9, CST6, CRYBA2, GPR87, PAX6, RNF150, ZFP57, CLIC5, SAMD4A,
NLGN4X, CAV1, PITPNC1, IL1RN, LRRC32, KCNH2, RFPL4A, FZD5, RFPL2, CA11, PSG8, MME, PTPN21, CLDN8, NOS2, NUDT11, ITLN2, SFXN3, APOA1, HSPB2, GNAI1, CLEC7A, SCPEP1, AKR1C3, MTUS2,
CSRP1, FAM178B, MMP16, TENT5A, ADAMTS1, GAL3ST1, HAS3, FOLR1, SLC9A6, PPP2R2B, AKR1B10, LOXL2, PDE4A, SLC2A14, MUC20, SEMA5A, NAT8B, IL1RAP, NAV3, AKR1B1, FBXW10, SIGLEC14, ALOX5, HLA-DRB3, SGK1,
ACTG2, PECAM1, FIGN, PLXNA2, LTB, SOX6, LYN, CEBPD, KCND2, RBM24, PSG6, SLC31A2, NR3C1, GLRX, SPATA9, SFRP1, FOXC1, GRPR, ACKR3, ARAP3, GH1, WNT10A, TRAF1, DENND2A, CDH26,
IL2RB, PTPRE, RHBG, RFPL1, EMILIN2, UGT1A6, JAG1, MAP3K14, UGCG, PPARA, TNFSF4, PHLDB2, CHST11, SGPP2, SFN, FAM81A, GSG1, CCDC82, PPP1R1C, B4GALNT3, TNXA, MDFIC, APOBEC3G, APOBEC3D, PMP22,
COL12A1, GLDC, PLSCR4, ACOT11, FOLR2, SP140, RNF157, PTGES, RAVER2, PCSK5, TRIM29, PARP4, AVPI1, IL1B, GPR137C, CALB2, PLEKHM3, PLEKHA2, ST6GALNAC5, OPHN1, CYP17A1, TNFRSF11B, BHLHE41, GPR37, PLXDC2,
FMR1NB, CYP1A1, PSG3, TIMP3, RUNDC3B, KLF15, FSTL1, KCNMB4, SCIN, ADGRA2, CALHM3, SIK3, CDH18, TOX2, KRT14, CNGA1, PI4K2A, ALDH8A1, CCR2, FBXW10B, HEATR4, RFPL3, SH3TC2, HLA-DRB5, GBP1,
HECW2, PTX3, DOCK10, DDX10, UCN, KLK1, BCCIP, TM4SF4, ATP6V1C2, IRS1, GUCA1B, GBP2, TCHH, PPM1K, NLRP3, MTCL1, NUDT10, SH3TC1, ALPG, TPM3, ANXA8, XPNPEP3, ADAMTS9, PAQR5, CBY2,
TMEM108, ADORA2A, GP1BA, MAOA, KRTAP8-1, FAM89A, NAT8, LMO2, APBB2, CEMIP, ANTXR2, NLGN4Y, SACK1B, IFITM1, KRT16, IRF8, ODAPH, C2, CLIC3, TMTC1, MPIG6B, DAB2, TEX14, TNS4, CHST2,
SEMA6D, SLC12A3, RETREG1, AKR1B15, GAS1, PSG9, CHST6, ADRA2A, MDGA1, SPTB, MICB, PLCG2, RHOBTB3, RASSF4, SLC30A10, CDSN, ANKRD33B, DUSP2, STK10, AP1S2, OTUD1, PSG1, OLFML2A, ANKDD1A, CCR3,
MAFB, DYNLRB2, FGF9, CHP2, DENND5B, HSPB8, CEACAM5, CEACAM6, ERFE, FOS, TAC3, SPRR3, SYNPO2L, LRP4, TUB, KIAA1549L, PPP2R3A, EPAS1, SDC2, STRIP2, DPY19L1, SAMD5, GAB4, MGAT5B, GNG10,
ART4, BCO1, H2AC19, MICAL2, AKR1C4, KISS1, FERMT1, FGFBP1, KRTAP19-3, NCF2, KLF5, NPTX1, ALPI, SNX29, DGKA, CSH1, NTF4, CALD1, RUBCNL, PARP14, MERTK, APOBEC3H, DDIT4L, KRT17, CHST5,
PDE4B, SOCS3, ENTREP1, PSG4, H2AC18, CCDC146, SRCAP, GRB14, FYN, GPM6A, ATP2B4, NLRP1, SLC26A2, DOCK5, ENTPD1, ARL14, ACSL4, HPS5, UGT8, CDKN1C, CCN5, CAV2, POU6F1, PSG7, MYBL1,
OR5T2, ANXA2, HOGA1, PBX4, OLFM1, LYPD5, BEAN1, FOLR3, HSD17B11, BMP6, ATP10D, GPR158, BCL9, ODAM, AGPS, LHX2, SCARA3, NFAT5, SLC27A6, CEACAM1, BOC, KCNK12, BAHCC1, MSRB3, ATP11A,
SNAI2, TXK, PKD2, QKI, BBOX1, DENND3, CLMP, CNN2, ABCG2, ACVR1C, TIMP2, FBLL1, SDR9C7, DPYD, FGFRL1, GAB2, TRIML2, SIGLEC5, SPOCD1, SRSF12, TGFBR3, UBTD1, CSH2, SMPDL3A, MYL7,
EPGN, SORBS1, ADCY9, FGF12, TMEM107, HBG1, IFITM3, NR3C2, ROR1, TLE4, NEURL1, ITGA6, HLA-DRB4, CEACAM7, NPPC, TNNT2, GJB3, ITLN1, IFIT2, BICC1, ALPP, ELAVL2, SLC28A1, CDC14B, PDE9A,
ABCB1, ANXA8L1, PCDH10, CSHL1, MYOM1, FAM135A, RGMA, A4GALT, GJB5, RHOF, MAG, KCNJ13, NT5DC3, GH2, LAMB3, RCAN2, CD200, AP3B2, RASGRP1, NRP2
